microRNA set: NONHSAG041205
Species: Homo sapiens
Database: miEAA, NPInter mature

microRNAs (1):
hsa-miR-221-3p
